# CHLORMETHIAZOLE

Organism: Homo sapiens
Source: DGIdb

Targets (20):
- CYP1A2 (cytochrome P450 family 1 subfamily A member 2): DTC
- CYP2C19 (cytochrome P450 family 2 subfamily C member 19): DTC
- CYP2D6 (cytochrome P450 family 2 subfamily D member 6 (gene/pseudogene)): DTC
- EHMT2 (euchromatic histone lysine methyltransferase 2): DTC
- GABRA1 (gamma-aminobutyric acid type A receptor subunit alpha1): positive modulator; ChEMBL
- GABRA2 (gamma-aminobutyric acid type A receptor subunit alpha2): positive modulator; ChEMBL
- GABRA3 (gamma-aminobutyric acid type A receptor subunit alpha3): positive modulator; ChEMBL
- GABRA4 (gamma-aminobutyric acid type A receptor subunit alpha4): positive modulator; ChEMBL
- GABRA5 (gamma-aminobutyric acid type A receptor subunit alpha5): positive modulator; ChEMBL
- GABRA6 (gamma-aminobutyric acid type A receptor subunit alpha6): positive modulator; ChEMBL
- GABRB1 (gamma-aminobutyric acid type A receptor subunit beta1): positive modulator; ChEMBL
- GABRB2 (gamma-aminobutyric acid type A receptor subunit beta2): positive modulator; ChEMBL
- GABRB3 (gamma-aminobutyric acid type A receptor subunit beta3): positive modulator; ChEMBL
- GABRD (gamma-aminobutyric acid type A receptor subunit delta): positive modulator; ChEMBL
- GABRE (gamma-aminobutyric acid type A receptor subunit epsilon): positive modulator; ChEMBL
- GABRG1 (gamma-aminobutyric acid type A receptor subunit gamma1): positive modulator; ChEMBL
- GABRG2 (gamma-aminobutyric acid type A receptor subunit gamma2): positive modulator; ChEMBL
- GABRG3 (gamma-aminobutyric acid type A receptor subunit gamma3): positive modulator; ChEMBL, TTD
- GABRP (gamma-aminobutyric acid type A receptor subunit pi): positive modulator; ChEMBL
- GABRQ (gamma-aminobutyric acid type A receptor subunit theta): positive modulator; ChEMBL
